abnormal cerebrospinal fluid flow
Mus musculus, Mouse Genome Informatics, Mammalian Phenotype annotations of single-gene genotypes

any anomaly in the dynamic process by which CSF circulates from the sites of secretion to the sites of absorption according to a unidirectional rostrocaudal flow in ventricular cavities and a multidirectional flow in subarachnoid spaces; CSF produced by the choroid plexuses in the lateral ventricles travels through interventricular foramina to the third ventricle, and then the fourth ventricle via the cerebral aqueduct and finally to the subarachnoid spaces via the median aperture (foramen of Magendie) of the fourth ventricle; in the cranial subarachnoid space, CSF circulates rostrally to the villous sites of absorption or caudally to the spinal subarachnoid space; CSF circulation through the ventricular system is driven by motile cilia on ependymal cells of the brain; CSF flow is pulsatile, corresponding to the systolic pulse wave in choroidal arteries; additional factors such as respiratory waves, the subject's posture, jugular venous pressure and physical effort also modulate CSF flow dynamics and pressure

Identifier: MP:0013907
Synonyms: abnormal cerebrospinal fluid circulation; abnormal CSF circulation; abnormal CSF flow
Parent terms: is a abnormal cerebrospinal fluid physiology

Genes whose perturbation gives this phenotype (8):
- Drc2 (dynein regulatory complex subunit 2): Ccdc65<em11Gpt>/Ccdc65<em11Gpt> PMID:35844805
- Trim71 (tripartite motif-containing 71): Trim71<em1Ktka>/Trim71<+> PMID:35379995
- Ccdc39 (coiled-coil domain containing 39): Ccdc39<prh>/Ccdc39<prh> PMID:29317443
- Rsph9 (radial spoke head 9 homolog (Chlamydomonas)): Rsph9<em1Jwji>/Rsph9<em1Jwji> PMID:32709945
- Cetn2 (centrin 2): Cetn2<tm1.1Wbae>/Y PMID:24790208
- Katnip (katanin interacting protein): Katnip<Gt(RRG309)Byg>/Katnip<Gt(RRG309)Byg> PMID:26714646
- Pdcd6ip (programmed cell death 6 interacting protein): Pdcd6ip<tm1.2Adz>/Pdcd6ip<tm1.2Adz> PMID:27336173
- Ulk4 (unc-51-like kinase 4): Ulk4<tm1a(KOMP)Wtsi>/Ulk4<tm1a(KOMP)Wtsi> PMID:27445138
